# NB4-haematopoietic and lymphoid tissue

Organism: Homo sapiens
Source: Enrichr library Achilles fitness
Set type: genes whose shRNA knockdown changes the fitness of a cancer cell line more than in other lines
Resource: http://www.broadinstitute.org/achilles

Fitness increased (65):
ADPRM, ATF4, ATG4B, BOK, CASP8AP2, CBR3, CLEC3B, COL5A2, CRK, CUL3, CYP11B2, DDX46, DNAI7, DUS1L, EIF2S2, ELAVL1, FCGR2B, FGFR1, GPX1, GRM8, GTPBP3, H1-10, H2AC13, H2BC18, H4C13,
HSD17B10, HSPA8, IFT54, IL10RB, ITGA2B, LANCL2, MAD2L1, MICU2, MLC1, MORC3, NEK11, NUP54, NUP58, OTX2, OXSM, PDCD1, PNPT1, POLE, PRG3, PRP4K, PTPN11, RAB22A, RGL4, RPL6, S100A4,
SCARF1, SLC23A1, SLC6A9, ST8SIA1, SULT1C4, SYT9, TOP2A, TRPM6, TSLP, UTP4, VCP, VTI1A, ZIC5, ZNF773, ZNF84

Fitness decreased (126):
- ACKR5 (atypical chemokine receptor 5)
- ADAM22 (ADAM metallopeptidase domain 22)
- ARHGEF1 (Rho guanine nucleotide exchange factor 1)
- BRWD1 (bromodomain and WD repeat domain containing 1)
- CARM1 (coactivator associated arginine methyltransferase 1)
- CBLL2 (Cbl proto-oncogene like 2)
- CCNL1 (cyclin L1)
- CCR8 (C-C motif chemokine receptor 8)
- CD200R1 (CD200 receptor 1)
- CEBPD (CCAAT enhancer binding protein delta)
- CELF2 (CUGBP Elav-like family member 2)
- CLCA4 (chloride channel accessory 4)
- CNNM4 (cyclin and CBS domain divalent metal cation transport mediator 4)
- CNTFR (ciliary neurotrophic factor receptor)
- COG2 (component of oligomeric golgi complex 2)
- CTU1 (cytosolic thiouridylase subunit 1)
- CXCL2 (C-X-C motif chemokine ligand 2)
- CXCR2 (C-X-C motif chemokine receptor 2)
- CYP26A1 (cytochrome P450 family 26 subfamily A member 1)
- CYP2R1 (cytochrome P450 family 2 subfamily R member 1)
- DGCR2 (DiGeorge syndrome critical region gene 2)
- DMBT1 (deleted in malignant brain tumors 1)
- DNM1P46 (dynamin 1 pseudogene 46)
- EBF1 (EBF transcription factor 1)
- EGFL6 (EGF like domain multiple 6)
- ELAVL2 (ELAV like RNA binding protein 2)
- EPCAM (epithelial cell adhesion molecule)
- FAS (Fas cell surface death receptor)
- FBH1 (F-box DNA helicase 1)
- FBXL5 (F-box and leucine rich repeat protein 5)
- FGD1 (FYVE, RhoGEF and PH domain containing 1)
- FGD4 (FYVE, RhoGEF and PH domain containing 4)
- FMNL1 (formin like 1)
- FOXD3 (forkhead box D3)
- FOXL2 (forkhead box L2)
- FURIN (furin, paired basic amino acid cleaving enzyme)
- GALR2 (galanin receptor 2)
- GATM (glycine amidinotransferase)
- GDPD2 (glycerophosphodiester phosphodiesterase domain containing 2)
- GLP2R (glucagon like peptide 2 receptor)
- GLT8D1 (glycosyltransferase 8 domain containing 1)
- GNPTAB (N-acetylglucosamine-1-phosphate transferase subunits alpha and beta)
- GPR151 (G protein-coupled receptor 151)
- GTSE1 (G2 and S-phase expressed 1)
- GYS2 (glycogen synthase 2)
- HES4 (hes family bHLH transcription factor 4)
- HLX (H2.0 like homeobox)
- HNF4G (hepatocyte nuclear factor 4 gamma)
- HNRNPH3 (heterogeneous nuclear ribonucleoprotein H3)
- HTR2B (5-hydroxytryptamine receptor 2B)
- IFNA8 (interferon alpha 8)
- INSM2 (INSM transcriptional repressor 2)
- IRF2BPL (interferon regulatory factor 2 binding protein like)
- ITGA6 (integrin subunit alpha 6)
- ITGA9 (integrin subunit alpha 9)
- LCK (LCK proto-oncogene, Src family tyrosine kinase)
- LIPE (lipase E, hormone sensitive type)
- MATN3 (matrilin 3)
- MBOAT7 (membrane bound acylglycerophosphatidylinositol O-acyltransferase MBOAT7)
- MED14 (mediator complex subunit 14)
- MED16 (mediator complex subunit 16)
- MEST (mesoderm specific transcript)
- MICA (MHC class I polypeptide-related sequence A)
- MICU1 (mitochondrial calcium uptake 1)
- MMP13 (matrix metallopeptidase 13)
- MYB (MYB proto-oncogene, transcription factor)
- MYBBP1A (MYB binding protein 1a)
- MYO18A (myosin XVIIIA)
- NAAA (N-acylethanolamine acid amidase)
- NFRKB (nuclear factor related to kappaB binding protein)
- NGB (neuroglobin)
- NOP16 (NOP16 nucleolar protein)
- NPRL2 (NPR2 like, GATOR1 complex subunit)
- OGFOD1 (2-oxoglutarate and iron dependent oxygenase domain containing 1)
- OR1N2 (olfactory receptor family 1 subfamily N member 2)
- OR2G3 (olfactory receptor family 2 subfamily G member 3)
- OR51F2 (olfactory receptor family 51 subfamily F member 2)
- OR51V1 (olfactory receptor family 51 subfamily V member 1)
- OSGEP (O-sialoglycoprotein endopeptidase)
- PCDH15 (protocadherin related 15)
- PCSK4 (proprotein convertase subtilisin/kexin type 4)
- PDCD6IP (programmed cell death 6 interacting protein)
- PDE4DIP (phosphodiesterase 4D interacting protein)
- PDE6G (phosphodiesterase 6G)
- PDE7B (phosphodiesterase 7B)
- PDK2 (pyruvate dehydrogenase kinase 2)
- PFAS (phosphoribosylformylglycinamidine synthase)
- PGF (placental growth factor)
- PKMYT1 (protein kinase, membrane associated tyrosine/threonine 1)
- PPP2CA (protein phosphatase 2 catalytic subunit alpha)
- PRPF38B (pre-mRNA processing factor 38B)
- PRRG4 (proline rich and Gla domain 4)
- PSAP (prosaposin)
- PSMC4 (proteasome 26S subunit, ATPase 4)
- RABEP1 (rabaptin, RAB GTPase binding effector protein 1)
- RERG (RAS like estrogen regulated growth inhibitor)
- RNF145 (ring finger protein 145)
- RNF19B (ring finger protein 19B)
- RSAD1 (radical S-adenosyl methionine domain containing 1)
- RYK (receptor like tyrosine kinase)
- SAFB (scaffold attachment factor B)
- SATL1 (spermidine/spermine N1-acetyl transferase like 1)
- SEC22C (SEC22 homolog C, vesicle trafficking protein)
- SEC23B (SEC23 homolog B, COPII component)
- SLC10A6 (solute carrier family 10 member 6)
- SLK (STE20 like kinase)
- SOS1 (SOS Ras/Rac guanine nucleotide exchange factor 1)
- SPINK1 (serine peptidase inhibitor Kazal type 1)
- SPSB1 (splA/ryanodine receptor domain and SOCS box containing 1)
- STEAP3 (STEAP3 metalloreductase)
- STK17A (serine/threonine kinase 17a)
- STX19 (syntaxin 19)
- TAS1R2 (taste 1 receptor member 2)
- TCF3 (transcription factor 3)
- TFAP4 (transcription factor AP-4)
- TFPI (tissue factor pathway inhibitor)
- THADA (THADA armadillo repeat containing)
- TMED6 (transmembrane p24 trafficking protein 6)
- TRAIP (TRAF interacting protein)
- TRIM24 (tripartite motif containing 24)
- ULBP1 (UL16 binding protein 1)
- ULBP3 (UL16 binding protein 3)
- UROD (uroporphyrinogen decarboxylase)
- ZNF208 (zinc finger protein 208)
- ZNF433 (zinc finger protein 433)
- ZSCAN31 (zinc finger and SCAN domain containing 31)
